Organism: Mus musculus
Source: Rat Genome Database disease ontology annotations
Evidence codes: IAGP association of genotype and phenotype; ISO sequence orthology

Genes annotated directly (1):
- Diaph3 (diaphanous related formin 3): IAGP from MouseDO; ISO from CTD; ISO from OMIM; 1 more

Disease: autosomal dominant auditory neuropathy 1
An autosomal dominant nonsyndromic deafness characterized by preservation of outer hair cell function and abnormal or absent auditory brainstem responses that has material basis in heterozygous mutation in the DIAPH3 gene on chromosome 13q.
Identifier: DOID:0060690
Synonyms: auditory neuropathy, nonsyndromic dominant; AUNA1; DIAPH3-RELATED CONDITION; NSDAN
Parent terms: is a autosomal dominant nonsyndromic deafness; is a Auditory Neuropathy
